microRNA set: C3orf35
Species: Homo sapiens
Database: miEAA, NPInter mature

microRNAs (21):
hsa-miR-30b-3p, hsa-miR-195-3p, hsa-miR-377-3p, hsa-miR-20a-3p, hsa-miR-1263, hsa-miR-625-3p, hsa-miR-18a-3p, hsa-miR-874-3p, hsa-miR-3142, hsa-miR-449b-3p, hsa-miR-146b-3p, hsa-miR-940, hsa-miR-298, hsa-miR-766-3p, hsa-miR-376a-5p, hsa-miR-4327, hsa-miR-1265, hsa-miR-1827, hsa-miR-28-3p, hsa-miR-650, hsa-miR-542-3p
